Organism: Homo sapiens
Source: miEAA, GO Annotations indirect mature

microRNAs (106):
- hsa-let-7a-2-3p
- hsa-let-7b-5p
- hsa-let-7g-3p
- hsa-miR-101-3p
- hsa-miR-106a-5p
- hsa-miR-106b-5p
- hsa-miR-10a-5p
- hsa-miR-10b-5p
- hsa-miR-1193
- hsa-miR-126-3p
- hsa-miR-1270
- hsa-miR-1277-5p
- hsa-miR-129-5p
- hsa-miR-1304-3p
- hsa-miR-139-3p
- hsa-miR-140-3p
- hsa-miR-142-5p
- hsa-miR-144-3p
- hsa-miR-15a-5p
- hsa-miR-16-5p
- hsa-miR-17-5p
- hsa-miR-182-5p
- hsa-miR-185-5p
- hsa-miR-190a-3p
- hsa-miR-192-5p
- hsa-miR-20a-5p
- hsa-miR-20b-5p
- hsa-miR-21-5p
- hsa-miR-214-3p
- hsa-miR-218-5p
- hsa-miR-26b-5p
- hsa-miR-302c-5p
- hsa-miR-3160-3p
- hsa-miR-3171
- hsa-miR-320a-3p
- hsa-miR-335-5p
- hsa-miR-339-5p
- hsa-miR-346
- hsa-miR-3609
- hsa-miR-361-3p
- hsa-miR-3691-5p
- hsa-miR-3692-3p
- hsa-miR-376b-5p
- hsa-miR-376c-5p
- hsa-miR-3911
- hsa-miR-4272
- hsa-miR-4306
- hsa-miR-432-3p
- hsa-miR-4327
- hsa-miR-4421
- hsa-miR-4428
- hsa-miR-4475
- hsa-miR-4479
- hsa-miR-4484
- hsa-miR-4524a-3p
- hsa-miR-4531
- hsa-miR-4639-3p
- hsa-miR-4644
- hsa-miR-4703-3p
- hsa-miR-4710
- hsa-miR-4725-5p
- hsa-miR-4727-5p
- hsa-miR-4752
- hsa-miR-4769-3p
- hsa-miR-4796-3p
- hsa-miR-4797-5p
- hsa-miR-484
- hsa-miR-486-5p
- hsa-miR-5007-5p
- hsa-miR-5011-5p
- hsa-miR-513c-5p
- hsa-miR-514b-5p
- hsa-miR-5189-3p
- hsa-miR-519a-3p
- hsa-miR-519b-3p
- hsa-miR-519c-3p
- hsa-miR-519d-3p
- hsa-miR-526b-3p
- hsa-miR-548ah-5p
- hsa-miR-548an
- hsa-miR-552-5p
- hsa-miR-558
- hsa-miR-5590-3p
- hsa-miR-5692a
- hsa-miR-5699-3p
- hsa-miR-6083
- hsa-miR-615-3p
- hsa-miR-620
- hsa-miR-6512-5p
- hsa-miR-652-5p
- hsa-miR-6732-3p
- hsa-miR-6768-3p
- hsa-miR-6770-5p
- hsa-miR-6794-3p
- hsa-miR-6817-5p
- hsa-miR-6885-3p
- hsa-miR-6892-5p
- hsa-miR-7-1-3p
- hsa-miR-7-2-3p
- hsa-miR-7161-3p
- hsa-miR-7850-5p
- hsa-miR-7852-3p
- hsa-miR-7855-5p
- hsa-miR-8056
- hsa-miR-877-3p
- hsa-miR-93-5p

microRNA set: susceptibility to natural killer cell mediated cytotoxicity (GO:0042271)
